# Charcot-Marie-Tooth disease recessive intermediate C

Organism: Xenopus tropicalis
Source: Alliance of Genome Resources disease annotations
Evidence codes: IEA electronic annotation

A Charcot-Marie-Tooth disease intermediate type that has material basis in homozygous or compound heterozygous mutation in the PLEKHG5 gene on chromosome 1p36.

Associated genes (1):
- plekhg5 (pleckstrin homology and RhoGEF domain containing G5): implicated via orthology, IEA based on PLEKHG5 (Hsa)

Identifier: DOID:0110198
Synonyms: autosomal recessive intermediate Charcot-Marie-Tooth disease type C; CHARCOT-MARIE-TOOTH NEUROPATHY, RECESSIVE INTERMEDIATE C; CMTRIC; RI-CMTC; RI-CMT type C
Parent terms: is a Charcot-Marie-Tooth disease intermediate type; is a autosomal recessive disease
